Set: PMC7655096 F2
Species: Homo sapiens
Database: Enrichr library PFOCR Pathways 2023
Study: PMC7655096
Set type: genes read from a pathway figure of a published paper
Resource: https://pfocr.wikipathways.org/

Genes (11):
- BTK (Bruton tyrosine kinase)
- GRB2 (growth factor receptor bound protein 2)
- MAK (male germ cell associated kinase)
- NFATC1 (nuclear factor of activated T cells 1)
- SIRPB1 (signal regulatory protein beta 1)
- SIRPB1A
- SIRPB1B
- SIRPB1C
- SYK (spleen associated tyrosine kinase)
- TEC (tec protein tyrosine kinase)
- TREM2 (triggering receptor expressed on myeloid cells 2)
